Disease: microcephaly 27, primary, autosomal dominant
Species: Homo sapiens
Database: GenCC gene-disease validity submissions
Identifier: MONDO:0030929

Genes (1):
- LMNB2 (lamin B2): limited (autosomal dominant, Ambry Genetics); strong (autosomal dominant, Labcorp Genetics (formerly Invitae)) PMID:33033404; strong (autosomal dominant, G2P) PMID:33033404; strong (autosomal dominant, PanelApp Australia) PMID:16826530 PMID:22768673
